Gene set: vacuolar acidification (GO:0007035)
Species: Caenorhabditis elegans
Database: WormEnrichr library GO Biological Process AutoRIF Predicted zscore
Set type: genes predicted for the term from their co-expression with genes already linked to it

Genes (199):
kin-1, F35H10.10, pcp-1, fbxl-4, bas-1, mua-6, alh-8, C05D12.3, egl-8, pqn-89, C18B2.5, snf-11, cah-4, Y57G11A.4, F35A5.1, vha-11, twk-18, lec-2, vha-19, sfxn-5, asp-2, Y32F6A.4, fkh-9, F22E12.1, ipp-5,
ceh-18, vha-16, bcat-1, ifo-1, vha-5, inx-1, alp-1, K11D9.3, nkb-1, vha-15, fbl-1, mup-4, trak-1, acs-5, tax-6, T23E7.2, pept-1, scpl-1, aqp-7, F46H5.7, tni-4, pho-1, ZC434.9, mct-3, ifc-2,
Y45F10B.13, C15H9.9, vha-4, got-1.2, dlk-1, eat-6, ugt-46, C44C10.9, ifb-2, mlc-1, svh-2, asb-2, ipgm-1, rga-5, gcy-28, far-1, lim-9, gck-3, mans-2, mct-4, sams-1, vha-13, lec-3, cal-5, mlc-3,
bcf-1, glt-1, pcp-3, nep-17, bcl-11, unc-43, pqn-18, rhr-1, ptr-24, gpd-2, kin-29, Y102A11A.3, mvk-1, pitp-1, ifd-1, kvs-5, dnj-20, T13H5.1, ZK1321.4, lev-11, dyc-1, jph-1, zyx-1, T08B1.1, snf-3,
unc-1, ctsa-3.1, aat-6, nac-3, mup-2, Y16B4A.2, act-5, ntfc-1, C39H7.4, clh-1, pkc-1, Y43F8B.1, pes-7, ptb-1, unc-96, erm-1, hsp-25, rfip-1, zipt-13, glna-2, kola-1, gtl-1, ampd-1, cah-5, dim-1,
C49A9.9, C29F3.7, mdh-2, T03G6.3, wah-1, hpo-34, R07E3.1, F56F10.1, R09H10.5, T10B10.4, clik-1, ifa-1, gyg-1, clip-1, vha-20, mca-2, vha-14, ptp-4A2, pkc-2, nhr-1, itx-1, cah-3, unc-87, deb-1, hrg-11.3,
crtc-1, scav-5, nhx-2, rskn-2, kcc-2, gdh-1, ncx-2, T21B6.3, ifa-4, F49E2.5, ent-4, mmad-1, eps-8, vha-3, pat-12, T19D12.1, W05F2.4, atn-1, vha-12, scav-1, ifp-1, soc-2, catp-7, ifb-1, C26D10.6,
nkb-3, exc-15, F52G2.3, tnt-4, saeg-1, pph-1, cpna-1, nrfl-1, asp-13, Y43E12A.2, vha-10, F49E2.2, unc-15, kin-2, eff-1, dsc-4, Y54F10AM.8, pat-2, M117.1, ctsa-2, prdh-1, osta-2, nep-22, B0303.11
